Organism: Homo sapiens
Source: DisGeNET, all sources
Class: Neoplastic Process

Score 0.3 or more (22):
CASP10, RAD54L, BRAF, BCL2, BCL6, CSF3, MTHFR, CYP2E1, TYMS, SHMT1, TFRC, BCL10, CHEK2, BHMT, CBS, CSF2, EPHX1, FPGS, HLA-DRB1, IFNA2, PRF1, RAD54B

Score 0.1 to 0.3 (22):
MYC, TP53, EZH2, RHOA, B2M, MAP2K1, ALK, CCND1, BRCA1, BRCA2, CD19, MS4A1, TNFRSF8, IL2, IL10, NRAS, PIK3CA, TNF, LRRC41, RTEL1, KRT20, CASC11

Score below 0.1, mostly text-mined (418):
IGH, ABCB1, NAT2, CDKN2A, LTA, PDLIM7, FCGR3A, NPM1, SMUG1, NAT1, ARR3, CASR, CXADR, ERCC2, GSTP1, PRKAR1A, CXCL12, SPG7, VEGFA, NR1I3, TRIM13, CD274, CXADRP1, AHR, FAS,
SERPING1, CD28, CD34, CD40, CD40LG, CD44, CD47, CDKN2B, GSTM1, IFI27, IL4, IRF4, MDM2, NBN, NPAS2, PLK1, MAPK1, PSMD9, TP73, VDR, CDR3, TNFSF10, ZNRD2, DCTN6, TMED7,
TLR9, NLRP2, TICAM2, TMED7-TICAM2, H3P23, H3P10, AKT1, ATM, BCR, CXCR5, BTK, CALM1, CALM2, CALM3, KRIT1, CCND3, CD22, CD37, CDK2, CCR5, CRK, MAPK14, CTLA4, CYP2C9, EPO,
FGFR4, FH, H2AX, IL2RA, IL6, LEP, LEPR, MCL1, MMP2, MOS, MRE11, MSH2, MYD88, NCAM1, PAX5, PCNA, PIM1, RAF1, RIT1, RNASE3, STAT3, AURKA, TRAF1, XRCC1, AIMP2,
TP63, TNFRSF10B, GRAP2, HDAC9, HDAC6, RAD50, MRPL28, AHSA1, SUB1, KLRK1, TBC1D9, RNF19A, POLDIP2, HPGDS, NXT1, AICDA, BACH2, CAMKMT, ARHGAP24, CLEC4D, ASPG, LINC01194, CCR2, MEF2B, KLRC4-KLRK1,
ERVK-32, H3P9, PARP1, ALDH1A1, ANG, ANPEP, ANXA1, ANXA5, XIAP, APRT, KLK3, FASLG, ARG1, BAX, BCL2L1, BCL3, BLM, TSPO, CASP1, CASP3, CASP8, CAT, CAV3, SERPINA6, CCND2,
CD14, CD33, CD38, CD59, CD70, CD79B, CDC6, CDC25A, CDK6, CDKN1B, CDKN2C, CD52, CEBPA, CFL1, CMA1, CCR7, COMT, CRY2, CSF3R, CTNNB1, CYBA, CYP1B1, CYP2B6, CYP17A1, CD55,
DCC, ACE, DDIT3, DNMT1, EIF4A2, EIF4E, EIF4G1, ERBB2, ETS1, FCGR1A, FCGR2A, FCGR3B, FCN2, FGF2, FGFR1, FOXO1, FLT4, MTOR, G6PD, GBA1, GCHFR, GPR34, GPT, GSTM3, GSTT1,
MSH6, GZMB, HIC1, HLA-G, HMGB1, HOXC5, HOXC6, HRAS, HSPA1L, HSPA4, HSPD1, TNC, IRF8, IGL, IL9, IL10RA, IL12A, IL13, IDO1, INSR, ISG20, ISL1, KIT, KRT81, LAIR1,
RPSA, LGALS3, LGALS7, LMNA, LTK, SH2D1A, MDM4, MFAP1, KMT2A, MMP1, MMP9, MNAT1, ABCC1, MTAP, MTR, MYCN, NCF4, NFKB1, NME1, NPY, NPR2, ORC4, P2RX7, PEBP1, SERPINA5,
PDGFRA, PDGFRB, PIK3CD, PLAG1, PLXNA2, PML, PON1, PRL, PROS1, RELN, PSMB9, PSMD7, PTEN, PTPN6, PTPN13, PTPRC, NECTIN2, RB1, RORA, RORB, RPS6, RRM1, CCL21, SEMG1, PMEL,
STIL, SLC16A1, SRC, SST, TAT, TCF3, TRBV20OR9-2, TERC, TGFB1, TIA1, TIMP1, TIMP2, TJP1, TLR1, TLR2, TSPAN7, TNFAIP3, TNFRSF1A, TNFRSF1B, TRAF6, TYRO3, UBE2I, UCP1, VIPR1, ZMYM2,
CXCR4, PRRC2A, GPANK1, MAFK, ADAM12, KMT2D, CLLS2, TCL1A, NCOA3, H4C9, H4C1, H4C4, H4C6, H4C12, H4C11, H4C3, H4C8, H4C2, H4C5, H4C13, H4C14, NR0B2, DYRK2, TNFRSF14, TNFRSF10A,
CES2, CDK5R1, PER3, LIMD1, SOCS3, ARHGEF2, NPEPPS, EEF1E1, CLOCK, NCOR2, TCL1B, BCL2L11, SMC4, ZNF197, RABEPK, LANCL1, TNIP1, CIB1, SLCO1B1, KHDRBS1, TNFSF13B, HSPH1, EBNA1BP2, TPX2, ACSBG1,
TNFAIP8, PART1, MCAT, IGHV3OR16-7, IGHV3-69-1, MCTS1, ICOS, PSAT1, ERVW-1, SMARCAL1, FOXP3, DERL2, LEF1, PLEKHO1, ATRAID, TMEM260, LAMTOR1, CCAR1, CFC1, DHX33, C6orf47, CXCL16, IGAN1, ERVK-6, PLEKHG2,
RAPH1, MARCKSL1, WLS, RNF34, CARD11, HAVCR2, PWWP3A, TSLP, MTDH, CDCA5, NLRP3, MIR155HG, TNFRSF13C, H4C16, TPPP2, RBM45, SLCO6A1, RMDN2, TXLNA, TIGIT, ARMH1, GSTK1, KMT5A, LOC390714, MIR150,
MIR152, MIR155, MIR21, MIR28, MIR148B, H4C15, MIR202, MIR502, SCFV, LGALS7B, ERVK-20, H3P12, ERVK-18, LOC102723407, LOC102724971, UPK3B, LOC105379528, H3P28

Disease: Lymphoma, Non-Hodgkin, Familial
UMLS: C4721532
